# microtubule motor activity

Organism: Nakaseomyces glabratus CBS 138
Source: Gene Ontology annotations
Aspect: molecular function
Evidence codes: IEA electronic annotation

A motor activity that generates movement along a microtubule, driven by ATP hydrolysis.

Genes annotated directly (3):
- CAGL0I07029g: enables, IEA
- CAGL0L05104g: enables, IEA
- CAGL0M02189g: enables, IEA

Further genes annotated to more specific terms (1):
KAR3

Identifier: GO:0003777
Synonyms: ATP-dependent microtubule motor activity
Parent terms: is a cytoskeletal motor activity; is a polypeptide conformation or assembly isomerase activity; is a ATP-dependent activity
Child terms with annotated genes: minus-end-directed microtubule motor activity (1)
